Disease: tyrosinemia type II
Species: Homo sapiens
Database: Rat Genome Database disease ontology annotations
Description: A tyrosinemia that has material basis in deficiency of hepatic tyrosine aminotransferase located in the liver and is characterized by keratitis, painful palmoplantar hyperkeratosis, mental retardation, and elevated serum tyrosine levels.
Identifier: DOID:0050725
Synonyms: hereditary tyrosinemia type II; oculocutaneous tyrosinemia; Richner-Hanhart syndrome; Richner-Hanhart syndromes; Richner-Hanhart syndrome, tyrosinosis, oculocutaneous type; type 2 tyrosinemia
Parent terms: is a skin disease; is a liver disease; is a tyrosinemia
Evidence codes: IAGP association of genotype and phenotype

Genes annotated directly (1):
- TAT (tyrosine aminotransferase): IAGP from ClinVar; IAGP from OMIM; IAGP from ClinVar PMID:1357662; 6 more
